Organism: Drosophila melanogaster
Source: Alliance of Genome Resources curated wild-type expression

Genes expressed here (13):
- Grik (grik): (adult stage, in situ reporter) PMID:28564598
- IntS11 (Integrator 11): (adult stage, in situ reporter) PMID:37054711
- vkg (viking): (adult stage, in situ reporter) PMID:25426014
- e (ebony): (adult stage, immunohistochemistry) PMID:19715698
- repo (reversed polarity): (adult stage, in situ reporter) PMID:16582903
- MtnA (Metallothionein A): (adult stage, in situ reporter) PMID:27120580
- sei (seizure): (adult stage, in situ reporter) PMID:31393878
- TBPH (TAR DNA-binding protein-43 homolog): (adult stage, immunohistochemistry) PMID:23727833; (adult stage, immunohistochemistry) PMID:23307927
- gb (genderblind): (adult stage, immunohistochemistry) PMID:18066061
- mir-bft (bereft): (adult stage, in situ reporter) PMID:28564598
- mir-263b (mir-263b stem loop): (adult stage, in situ reporter) PMID:28564598
- klg (klingon): (adult stage, immunohistochemistry) PMID:25855172
- Tret1-1 (Trehalose transporter 1-1): (adult stage, in situ reporter) PMID:26235423; (adult stage, immunohistochemistry) PMID:26235423

Further genes annotated to more specific terms (79):
- Akap200 (A kinase anchor protein 200)
- alrm (astrocytic leucine-rich repeat molecule)
- apt (apontic)
- Bsg (Basigin)
- CG10444 (uncharacterized protein)
- CG3036 (uncharacterized protein)
- CG8036 (uncharacterized protein)
- CtsL1 (Cathepsin L1)
- DAT (Dopamine transporter)
- Dh31-R (Diuretic hormone 31 Receptor)
- dimm (dimmed)
- Dmtn (Dementin)
- drpr (draper)
- dsx (doublesex)
- Dysb (Dysbindin)
- Eaat1 (Excitatory amino acid transporter 1)
- Fic (Fic domain-containing protein)
- for (foraging)
- gcm (glial cells missing)
- Gli (Gliotactin)
- Gs2 (Glutamine synthetase 2)
- Gsc (Goosecoid)
- hoe1 (hoepel1)
- hry (hairy)
- htl (heartless)
- Ilk (Integrin linked kinase)
- ImpL2 (Ecdysone-inducible gene L2)
- Indy (I'm not dead yet)
- Inx2 (Innexin 2)
- ITP (Ion transport peptide)
- lama (lamina ancestor)
- Mdr65 (Multi drug resistance 65)
- MFS14 (Major Facilitator Superfamily Transporter 14)
- moody (moody)
- myo (myoglianin)
- Ncc69 (sodium chloride cotransporter 69)
- not (non-stop)
- nrv2 (nervana 2)
- Ntan1 (N-terminal amidohydrolase 1)
- Oatp58Dc (Organic anion transporting polypeptide 58Dc)
- Oda (Ornithine decarboxylase antizyme)
- Rab1 (Rab1)
- Rab10 (Rab10)
- Rab11 (Rab11)
- Rab14 (Rab14)
- Rab18 (Rab18)
- Rab19 (Rab19)
- Rab2 (Rab2)
- Rab21 (Rab21)
- Rab23 (Rab23)
- Rab3 (Rab3)
- Rab30 (Rab30)
- Rab35 (Rab35)
- Rab39 (Rab39)
- Rab4 (Rab4)
- Rab5 (Rab5)
- Rab6 (Rab6)
- Rab7 (Rab7)
- Rab8 (Rab8)
- Rab9 (Rab9)
- RabX1 (RabX1)
- RabX6 (RabX6)
- rb (ruby)
- rumpel (rumpel)
- SLC22A (SLC22A family member)
- sli (slit)
- sotv (sister of tout-velu)
- SPARC (Secreted protein, acidic, cysteine-rich)
- speck (speck)
- spin (spinster)
- svp (seven up)
- sws (swiss cheese)
- Tsp42Ed (Tetraspanin 42Ed)
- Vdup1 (Vitamin D[[3]] up-regulated protein 1)
- Vha55 (Vacuolar H[+]-ATPase 55kD subunit)
- Vmat (Vesicular monoamine transporter)
- w (white)
- wrapper (wrapper)
- yki (yorkie)

Structure: adult CNS glial cell
Glial cell that is part of the adult central nervous system.
Identifier: FBbt:00100499
Synonyms: adult central nervous system glial cell
Parent terms: is a CNS glial cell; is a adult glial cell; part of adult central nervous system
Child terms with annotated genes: adult subesophageal lateral glial cell (1); adult VNC perineurial glial cell (1); adult cell body glial cell (27); adult brain surface glial cell (28); adult neuropil glial cell (47); adult optic lobe glial cell (46)
